# PMC8805254-12916 2022 2245 MOESM2 ESM.docx-0-ERBB4 ERBB4

Organism: Homo sapiens
Source: Enrichr library Rummagene kinases
Set type: gene sets mined from supplementary tables of open-access papers
Resource: https://rummagene.com/

Genes (14):
ERRFI1, ESR1, EZH2, FAM135B, FAT1, FBXW7, FGF19, FGFR1, FGFR2, FGFR3, FLT1, FLT3, FLT4, GATA3

Study: PMC8805254
